# male germ cell nucleus

Organism: Xenopus tropicalis
Source: Gene Ontology annotations
Aspect: cellular component
Evidence codes: IBA biological aspect of ancestor

The nucleus of a male germ cell, a reproductive cell in males.

Genes annotated directly (1):
- sycp1 (synaptonemal complex protein 1): is active in, IBA

Identifier: GO:0001673
Synonyms: male germ-cell nucleus
Parent terms: is a germ cell nucleus
